Organism: Homo sapiens
Source: Harmonizome dataset GO Biological Process Annotations 2023
Set type: biological process
Association: gene-biological process associations from curated gene annotations
Measurement: association by literature curation

Genes (24):
- ARFGEF1 (ARF guanine nucleotide exchange factor 1)
- CYRIB (CYFIP related Rac1 interactor B)
- GSN (gelsolin)
- HIP1R (huntingtin interacting protein 1 related)
- KANK1 (KN motif and ankyrin repeat domains 1)
- KANK3 (KN motif and ankyrin repeat domains 3)
- KANK4 (KN motif and ankyrin repeat domains 4)
- MYADM (myeloid associated differentiation marker)
- PFN1 (profilin 1)
- PFN2 (profilin 2)
- PFN4 (profilin family member 4)
- PRKCD (protein kinase C delta)
- SCIN (scinderin)
- SLIT2 (slit guidance ligand 2)
- SSH1 (slingshot protein phosphatase 1)
- SSH2 (slingshot protein phosphatase 2)
- SSH3 (slingshot protein phosphatase 3)
- TMSB10 (thymosin beta 10)
- TMSB15A (thymosin beta 15A)
- TMSB4X (thymosin beta 4 X-linked)
- TMSB4Y (thymosin beta 4 Y-linked)
- TWF1 (twinfilin actin binding protein 1)
- TWF2 (twinfilin actin binding protein 2)
- VIL1 (villin 1)

Set: negative regulation of actin filament polymerization
Any process that stops, prevents, or reduces the frequency, rate or extent of actin polymerization. (Gene Ontology, GO_0030837)
Link: http://amigo.geneontology.org/amigo/term/GO_0030837
